Relations of Homo sapiens DCUN1D4 in curated interaction databases, through Pathway Commons

DCUN1D4 interacts with AFP (BioGRID) [PMID 33961781]; ARL4C (IntAct/BioGRID) [PMID 28514442, 33961781]; BUD31 (BioGRID) [PMID 26344197]; CAND1 (BioGRID) [PMID 26906416]; CUL1 (BioGRID) [PMID 23201271, 26906416, 28581483]; CUL2 (BioGRID) [PMID 23201271, 26906416, 28581483]; CUL3 (BioGRID) [PMID 23201271, 26906416]; CUL4A (BioGRID) [PMID 23201271]; CUL4B (BioGRID) [PMID 23201271]; CUL5 (BioGRID) [PMID 23201271, 26906416]; ELAVL1 (BioGRID) [PMID 19322201]; ITIH2 (BioGRID) [PMID 33961781]; MSRB3 (IntAct/BioGRID) [PMID 28514442, 33961781]; NR3C1 (BioGRID) [PMID 31182584]; PCK1 (BioGRID) [PMID 33961781]; RBX1 (BioGRID) [PMID 26906416]; RICTOR (BioGRID) [PMID 35973513]; RNF7 (BioGRID) [PMID 26906416]; TOP3A (BioGRID) [PMID 26344197]; TRIM25 (BioGRID) [PMID 29117863]; UBE2M (BioGRID) [PMID 23201271, 26906416, 28581483]; VAV2 (IntAct/BioGRID) [PMID 18654987]; ZRANB1 (BioGRID) [PMID 35944360].